GO term: keratin filament binding
Species: Xenopus tropicalis
Database: Gene Ontology annotations
Description: Binding to a keratin filament, an intermediate filament composed of acidic and basic keratins (types I and II), typically expressed in epithelial cells.
Identifier: GO:1990254
Parent terms: is a intermediate filament binding
Aspect: molecular function
Evidence codes: IBA biological aspect of ancestor

Genes annotated directly (2):
- eppk1 (epiplakin 1): enables, IBA
- sack1h (scaffolding CK1 anchoring protein H): enables, IBA
